Set: Coronary Aneurysm
Species: Homo sapiens
Database: Enrichr library PhenGenI Association 2021
Set type: genes mapped to variants associated with a trait
Resource: https://www.ncbi.nlm.nih.gov/gap/phegeni

Genes (27):
- CAMK1D (calcium/calmodulin dependent protein kinase ID)
- CCDC197 (coiled-coil domain containing 197)
- COL24A1 (collagen type XXIV alpha 1 chain)
- CPNE4 (copine 4)
- CSMD1 (CUB and Sushi multiple domains 1)
- CSMD2 (CUB and Sushi multiple domains 2)
- FHAD1 (forkhead associated phosphopeptide binding domain 1)
- GRIN3A (glutamate ionotropic receptor NMDA type subunit 3A)
- GRK5 (G protein-coupled receptor kinase 5)
- KCNN2 (potassium calcium-activated channel subfamily N member 2)
- LOC101927078
- LOC101928697
- LOC728805
- MACROD2 (mono-ADP ribosylhydrolase 2)
- MDGA1 (MAM domain containing glycosylphosphatidylinositol anchor 1)
- MESP2 (mesoderm posterior bHLH transcription factor 2)
- MYO3B (myosin IIIB)
- NAV2 (neuron navigator 2)
- NEBL (nebulette)
- NRXN3 (neurexin 3)
- SETBP1 (SET binding protein 1)
- SSTR1 (somatostatin receptor 1)
- TMTC2 (transmembrane O-mannosyltransferase targeting cadherins 2)
- TSHZ2 (teashirt zinc finger homeobox 2)
- TTC6 (tetratricopeptide repeat domain 6)
- TUBA3C (tubulin alpha 3c)
- ZNF618 (zinc finger protein 618)
